# putrescine biosynthesis I

Organism: Homo sapiens
Source: Biocyc, Enrichment Map gene sets

Genes (2):
AGMAT, AZIN2

Identifier: PWY-40
